syndromic microphthalmia 5
Homo sapiens, Alliance of Genome Resources disease annotations

A syndromic microphthalmia characterized by unilateral or bilateral microphthalmia or clinical anophthalmia and variable additional features that has material basis in heterozygous mutation in the OTX2 gene on chromosome 14q22.3.

Identifier: DOID:0111806
Synonyms: ANOPHTHALMIA-MICROPHTHALMIA SYNDROME; MCOPS5; MCOPS5 RETINAL DYSTROPHY, EARLY-ONSET, WITH OR WITHOUT PITUITARY DYSFUNCTION,; OTX2-RELATED SYNDROMIC MICROPHTHALMIA; syndromic microphthalmia/anophthalmia due to OTX2 mutation; syndromic microphthalmia type 5
Parent terms: is a autosomal dominant disease; is a syndromic microphthalmia
Evidence codes: IAGP association of genotype and phenotype

Associated genes (1):
- OTX2 (orthodenticle homeobox 2): implicated, IAGP
